photoreceptor activity
Homo sapiens, Harmonizome dataset GO Molecular Function Annotations 2015

The function of absorbing and responding to incidental electromagnetic radiation, particularly visible light. The response may involve a change in conformation. (Gene Ontology, GO_0009881)

Link: http://amigo.geneontology.org/amigo/term/GO:0009881
Set type: molecular function

Genes (14):
OPN5, OPN4, TUB, OPN3, TULP1, ELOVL4, RGR, GNAT3, GNAT2, CRY2, RRH, OPN1SW, CRY1, RHO
